Organism: Homo sapiens
Source: Harmonizome dataset HMDB Metabolites of Enzymes
Set type: metabolite
Association: protein-metabolite associations by manual literature curation
Measurement: association by literature curation

Genes (34):
- DGAT2 (diacylglycerol O-acyltransferase 2)
- CEL (carboxyl ester lipase)
- LIPC (lipase C, hepatic type)
- LIPF (lipase F, gastric type)
- LIPA (lipase A, lysosomal acid type)
- CPT1B (carnitine palmitoyltransferase 1B)
- MGLL (monoglyceride lipase)
- MOGAT2 (monoacylglycerol O-acyltransferase 2)
- PNPLA3 (patatin like domain 3, 1-acylglycerol-3-phosphate O-acyltransferase)
- CETP (cholesteryl ester transfer protein)
- LPL (lipoprotein lipase)
- PNLIPRP2 (pancreatic lipase related protein 2 (gene/pseudogene))
- APOE (apolipoprotein E)
- PNLIP (pancreatic lipase)
- SLC27A1 (solute carrier family 27 member 1)
- CPT2 (carnitine palmitoyltransferase 2)
- PNPLA4 (patatin like domain 4, phospholipase and triacylglycerol lipase)
- LIPE (lipase E, hormone sensitive type)
- CES1 (carboxylesterase 1)
- LIPG (lipase G, endothelial type)
- MTTP (microsomal triglyceride transfer protein)
- P4HB (prolyl 4-hydroxylase subunit beta)
- CD36 (CD36 molecule (CD36 blood group))
- APOC3 (apolipoprotein C3)
- MOGAT1 (monoacylglycerol O-acyltransferase 1)
- PLB1 (phospholipase B1)
- DGAT1 (diacylglycerol O-acyltransferase 1)
- CPT1A (carnitine palmitoyltransferase 1A)
- APOA5 (apolipoprotein A5)
- APOA4 (apolipoprotein A4)
- MOGAT3 (monoacylglycerol O-acyltransferase 3)
- APOA1 (apolipoprotein A1)
- APOB (apolipoprotein B)
- PNLIPRP1 (pancreatic lipase related protein 1)

Gene set: TG(22:4(7Z,10Z,13Z,16Z)/22:0/20:4(8Z,11Z,14Z,17Z))
Link: http://www.hmdb.ca/metabolites/HMDB54689
